Set: COR-L105
Species: Homo sapiens
Database: Harmonizome dataset COSMIC Cell Line Gene Mutation Profiles
Set type: cell line
Association: gene-cell line associations by mutation of gene in cell line
Measurement: gene mutation by data aggregation

Genes (247):
CASTOR1 DGKD ATP13A2 ZER1 SPAG17 EPPIN MUC16 NUP98 SLX4 DTD1 FSTL3 PC HLA-DRB1 HFE COL4A2-AS2 LILRB4 FLNC GPATCH8 TPP2 WFS1 OR14C36 OR2T10 PYHIN1 RFPL3 TEK
RAPH1 RPL3L NEK5 OR11G2 DLG5 PER1 LCT OPN4 MRPS35 KRTAP5-2 SCYL1 C1RL CLSTN2 TTN ANGPT1 TOR1A HTR1A CECR2 AOC2 KMT2C CSMD1 CCDC51 SIPA1L2 PGBD2 MRPL19
KIF2B PAN2 BAIAP3 MST1 RABGAP1 OR10K1 JPH2 KLHL4 ERCC8 CEP152 WFDC6 SPTA1 LRBA PTPRT MYO7B MYO1A TRPM2 HYAL2 IGF2R NUMA1 MYBPC2 VTN ATL2 LFNG BTBD3
SLC47A2 NUP42 IGFN1 TGFBRAP1 IDH1 DLL4 LSM14B MTPAP ALOX15 KIAA1614 SLC26A9 CA12 NACA TUBGCP6 DNAH6 SLC5A11 NCKAP5 STX5 KCNQ1 MYOC SPAG1 NLRP2 NFATC3 MBD5 ZNF652
KDM3A MEGF6 EPHA2 EDC4 GPR108 EEPD1 UNC45B ZNF544 ABI3 CCDC69 GRK1 SLC22A9 PCDHB16 PCDHA5 PLEKHJ1 TLR9 ZSCAN9 FLG FREM2 ZNF256 NXPE3 MLH1 ZNF100 RAB3IL1 IMP4
GPATCH1 PCDHB15 KDR BRCA2 LOXL1 CD207 EXOSC1 CT47B1 CIMAP1D SLC35A3 CYP11B1 BAIAP2L2 CCNY SON SCAPER IFIT1 MS4A6E MAZ GPCPD1 SLC6A18 PCDHB10 VWA8 HBG1 TRIM36 ITGA10
APOL1 EMC8 PRDM9 ASZ1 BLZF1 PER2 MSL2 CCNYL3 ABCA13 OLAH H4C7 TPR ASTE1 CDC20B TADA3 NECTIN2 BLM KRT80 CCDC22 GYG2P1 NME8 PGAP6 ESR2 OR2C3 SPG7
INTS5 HHIP TRIB2 APP MAEA MTMR1 SLC12A2 SMARCC2 GPR142 WNT7B HNF4G RBM18 HAVCR2 CD109 IMP3 USP1 PEAK1 TBC1D2 C1QB NRXN2 OSBPL9 PCDH12 SLC35A4 TFAP2E OR10G9
SLC4A3 ABCA7 DSPP CCNT2 CYB5R4 HSD3B7 RRBP1 MMP1 XCL2 TIMM44 SMG6 GALNT18 KLHL38 CMIP GPR161 COL6A2 KMT2D PLXNB1 HRNR ARHGAP10 DNAJA1P5 PLEKHG6 HTRA1 TBC1D8 BIRC8
ATP8B2 PTCH1 REG1A IQGAP3 TIE1 HBG2 SNPH TUBB2B DHRS1 MUC6 TBX6 PLK4 FAM117B CACNA1E VEZT MTRF1L PPP3CB USP28 OSBPL1A MEAK7 PABPC1L SFTPA2
